Disease: abdominal obesity-metabolic syndrome 4
Species: Rattus norvegicus
Database: Rat Genome Database disease ontology annotations
Description: An abdominal obesity-metabolic syndrome that is characterized by obesity, hypertension, and early-onset coronary artery disease and that has material basis in heterozygous mutation in the CELA2A gene on chromosome 1p36.
Identifier: DOID:0080945
Synonyms: AOMS4
Parent terms: is a abdominal obesity-metabolic syndrome
Evidence codes: ISO sequence orthology

Genes annotated directly (1):
- Cela2a (chymotrypsin like elastase 2A): ISO from OMIM; ISO from ClinVar PMID:25741868
